Organism: Mus musculus
Source: miEAA, miRTarBase mature

microRNAs (13):
- mmu-miR-466k
- mmu-miR-465c-5p
- mmu-miR-669f-3p
- mmu-miR-466i-5p
- mmu-miR-539-3p
- mmu-miR-465a-5p
- mmu-miR-3101-5p
- mmu-miR-465b-5p
- mmu-miR-466d-5p
- mmu-miR-466l-5p
- mmu-miR-344b-3p
- mmu-miR-340-5p
- mmu-miR-381-3p

microRNA set: Tfap2b
